Organism: Homo sapiens
Source: Harmonizome dataset NURSA Protein-Protein Interactions
Set type: interacting protein
Association: protein-protein associations by co-occurrence of proteins in complexes recovered using IP-MS
Measurement: protein complex by immuno-precipitation followed by mass spectrometry

Genes (2):
WDR37, TERF2IP

Gene set: PACS1
phosphofurin acidic cluster sorting protein 1. This gene encodes a protein with a putative role in the localization of trans-Golgi network (TGN) membrane proteins. Mouse and rat homologs have been identified and studies of the homologous rat protein indicate a role in directing TGN localization of furin by binding to the protease's phosphorylated cytosolic domain. In addition, the human protein plays a role in HIV-1 Nef-mediated downregulation of cell surface MHC-I molecules to the TGN, thereby enabling HIV-1 to escape immune surveillance. [provided by RefSeq, Jul 2008] (NCBI Entrez Gene Database, 55690)
Link: http://www.ncbi.nlm.nih.gov/gene/55690
